# alpha-catenin binding

Organism: Drosophila melanogaster
Source: Gene Ontology annotations
Aspect: molecular function
Evidence codes: IBA biological aspect of ancestor

Binding to catenin complex alpha subunit.

Genes annotated directly (2):
- Vinc (Vinculin): enables, IBA
- arm (armadillo): enables, IBA

Identifier: GO:0045294
Parent terms: is a protein binding
